Relations of Homo sapiens NEU1 in curated interaction databases, through Pathway Commons

NEU1 interacts with AGK (BioGRID) [PMID 33961781]; APEX1 (BioGRID) [PMID 28986522]; AQP6 (IntAct/BioGRID) [PMID 32296183]; CCR9 (IntAct/BioGRID) [PMID 28298427]; CD79A (IntAct/BioGRID) [PMID 32296183]; CERS3 (IntAct/BioGRID) [PMID 32296183]; CERS4 (IntAct/BioGRID) [PMID 32296183]; COMMD5 (BioGRID) [PMID 33961781]; CREB3 (IntAct/BioGRID) [PMID 25910212]; CREB3L1 (IntAct/BioGRID) [PMID 32296183]; CRIPTO (BioGRID) [PMID 33961781]; CST11 (BioGRID) [PMID 33961781]; CTSA (BioGRID/HPRD) [PMID 8910459, 9501080, 35831314]; DISC1 (IntAct) [PMID 31413325]; EBP (IntAct/BioGRID) [PMID 32296183]; EEF1A1 (IntAct/BioGRID/HPRD) [PMID 16169070]; EFNA2 (BioGRID) [PMID 33961781]; EGFR (BioGRID) [PMID 35384245]; ERGIC3 (IntAct/BioGRID) [PMID 32296183]; ERRFI1 (BioGRID) [PMID 20351267]; FBXO6 (BioGRID) [PMID 22268729]; GALNS (BioGRID/HPRD) [PMID 8910459]; GLB1 (IntAct/BioGRID/HPRD) [PMID 3102233, 3922758, 8910459, 16314420, 35831314]; GOLM1 (IntAct/BioGRID) [PMID 32296183]; GPR152 (IntAct/BioGRID) [PMID 32296183].
NEU1 interacts with GPX8 (IntAct/BioGRID) [PMID 32296183]; HDAC5 (BioGRID) [PMID 21081666]; HDLBP (BioGRID) [PMID 36244648]; HSD17B11 (IntAct/BioGRID) [PMID 32296183]; IL12RB1 (BioGRID) [PMID 33961781]; JUNB (IntAct/BioGRID) [PMID 21988832]; KCNA2 (BioGRID) [PMID 10896669]; KCNA4 (BioGRID) [PMID 10896669]; LIG4 (BioGRID) [PMID 22990118]; LILRA5 (BioGRID) [PMID 33961781]; LMNA (BioGRID) [PMID 24623722]; LY86 (BioGRID) [PMID 33961781]; MGST3 (IntAct/BioGRID) [PMID 32296183]; MUC1 (IntAct/BioGRID) [PMID 32296183]; MYC (BioGRID) [PMID 35013218]; MYCN (BioGRID) [PMID 35013218]; NTRK3 (IntAct/BioGRID) [PMID 35384245]; PRKN (BioGRID) [PMID 35256949]; RAF1 (BioGRID) [PMID 36244648]; RIGI (BioGRID) [PMID 32513696]; RMND5A (BioGRID) [PMID 29911972]; SLC10A1 (IntAct/BioGRID) [PMID 32296183]; SLC10A6 (IntAct/BioGRID) [PMID 32296183]; SLC18A1 (IntAct/BioGRID) [PMID 32296183]; SLC39A9 (IntAct/BioGRID) [PMID 32296183].
NEU1 interacts with SPCS3 (BioGRID) [PMID 33961781]; TGOLN2 (BioGRID) [PMID 35696571]; TMEM14B (IntAct/BioGRID) [PMID 32296183]; TMPRSS2 (BioGRID) [PMID 34709727]; TMPRSS4 (BioGRID) [PMID 34709727]; TRIM67 (BioGRID) [PMID 36215168]; TSHR (BioGRID) [PMID 33961781]; TUBB2B (BioGRID) [PMID 33961781]; TYRO3 (IntAct/BioGRID) [PMID 35384245]; VAPA (IntAct/BioGRID) [PMID 26496610]; WNT10B (BioGRID) [PMID 33961781]; ZRANB1 (BioGRID) [PMID 35944360].
NEU1 is in a complex with CTSA (CORUM) [PMID 8910459]; GALNS (CORUM) [PMID 8910459]; GLB1 (CORUM) [PMID 8910459].